Organism: Danio rerio
Source: Alliance of Genome Resources disease annotations
Evidence codes: IEA electronic annotation

Associated genes (1):
- kif14 (kinesin family member 14): implicated via orthology, IEA based on KIF14 (Hsa)

Disease: primary autosomal recessive microcephaly 20
A primary autosomal recessive microcephaly that has material basis in homozygous or compound heterozygous mutation in the KIF14 gene on chromosome 1q31.
Identifier: DOID:0051031
Synonyms: MCPH20
Parent terms: is a autosomal recessive primary microcephaly
